positive regulation of cilium assembly
Xenopus laevis, Gene Ontology annotations

Any process that activates or increases the frequency, rate or extent of the formation of a cilium.

Identifier: GO:0045724
Synonyms: up regulation of cilium assembly; up-regulation of cilium assembly; upregulation of cilium assembly
Parent terms: is a positive regulation of plasma membrane bounded cell projection assembly; is a regulation of cilium assembly; is a positive regulation of organelle assembly
Regulates: positively regulates cilium assembly
Child terms with annotated genes: positive regulation of motile cilium assembly (1)
Aspect: biological process
Evidence codes: ISS sequence or structural similarity

Genes annotated directly (1):
- rabl3.S (RAB, member of RAS oncogene family-like 3 S homeolog): acts upstream of or within, ISS

Further genes annotated to more specific terms (1):
zmynd10.L
